Organism: Caenorhabditis elegans
Source: Alliance of Genome Resources disease annotations
Evidence codes: IEA electronic annotation

Associated genes (1):
- set-16 (PHD-type domain-containing protein): implicated via orthology, IEA based on KMT2C (Hsa), trr (Dme)

Disease: Kleefstra syndrome 2
A Kleefstra syndrome that is characterized by delayed psychomotor development, variable intellectual disability, and mild dysmorphic features and has material basis in heterozygous mutation in the KMT2C gene on chromosome 7q36.
Identifier: DOID:0080598
Synonyms: KLEFS2; KMT2C-RELATED CONDITION; KMT2C-RELATED DISORDERS; KMT2C-RELATED NDD
Parent terms: is a autosomal dominant disease; is a Kleefstra syndrome; is a Musculoskeletal Abnormalities
